GO term: beta-N-acetylglucosaminidase activity
Species: Candida albicans SC5314
Database: Gene Ontology annotations
Description: Catalysis of the hydrolysis of terminal non-reducing N-acetyl-D-glucosamine residues in N-acetyl-beta-D-glucosaminides.
Identifier: GO:0016231
Parent terms: is a beta-N-acetylhexosaminidase activity
Aspect: molecular function
Evidence codes: IBA biological aspect of ancestor

Genes annotated directly (1):
- HEX1 (Hex1p): enables, IBA
